Organism: Mus musculus
Source: miEAA, miRBase Seed family mature

microRNAs (2):
mmu-miR-7a-2-3p, mmu-miR-7b-3p

microRNA set: AACAAGU
